microRNA set: negative regulation of hh target transcription factor activity (GO:1990787)
Species: Homo sapiens
Database: miEAA, GO Annotations indirect mature

microRNAs (89):
- hsa-miR-1-3p
- hsa-miR-125b-5p
- hsa-miR-1301-3p
- hsa-miR-133b
- hsa-miR-136-5p
- hsa-miR-148b-3p
- hsa-miR-181a-2-3p
- hsa-miR-200c-3p
- hsa-miR-202-3p
- hsa-miR-214-3p
- hsa-miR-218-5p
- hsa-miR-221-5p
- hsa-miR-223-5p
- hsa-miR-26b-5p
- hsa-miR-3064-3p
- hsa-miR-31-5p
- hsa-miR-3156-5p
- hsa-miR-3170
- hsa-miR-324-5p
- hsa-miR-326
- hsa-miR-335-5p
- hsa-miR-342-5p
- hsa-miR-3650
- hsa-miR-3679-3p
- hsa-miR-378a-3p
- hsa-miR-378a-5p
- hsa-miR-3914
- hsa-miR-3938
- hsa-miR-3974
- hsa-miR-4252
- hsa-miR-4260
- hsa-miR-433-5p
- hsa-miR-4433a-3p
- hsa-miR-4455
- hsa-miR-4464
- hsa-miR-450a-2-3p
- hsa-miR-4643
- hsa-miR-4651
- hsa-miR-466
- hsa-miR-4664-5p
- hsa-miR-4683
- hsa-miR-4715-3p
- hsa-miR-4738-3p
- hsa-miR-4748
- hsa-miR-4768-3p
- hsa-miR-4786-5p
- hsa-miR-4789-3p
- hsa-miR-4793-3p
- hsa-miR-4793-5p
- hsa-miR-4794
- hsa-miR-506-3p
- hsa-miR-508-5p
- hsa-miR-541-3p
- hsa-miR-5572
- hsa-miR-574-5p
- hsa-miR-608
- hsa-miR-6502-3p
- hsa-miR-6512-3p
- hsa-miR-654-5p
- hsa-miR-664a-5p
- hsa-miR-6716-3p
- hsa-miR-6719-3p
- hsa-miR-6720-5p
- hsa-miR-6737-5p
- hsa-miR-6740-5p
- hsa-miR-6747-5p
- hsa-miR-6769a-5p
- hsa-miR-6769b-5p
- hsa-miR-6788-3p
- hsa-miR-6793-3p
- hsa-miR-6807-5p
- hsa-miR-6812-5p
- hsa-miR-6819-5p
- hsa-miR-6840-3p
- hsa-miR-6840-5p
- hsa-miR-6849-3p
- hsa-miR-6855-5p
- hsa-miR-6867-5p
- hsa-miR-6888-5p
- hsa-miR-7161-3p
- hsa-miR-766-3p
- hsa-miR-7703
- hsa-miR-8073
- hsa-miR-873-5p
- hsa-miR-888-3p
- hsa-miR-92a-2-5p
- hsa-miR-93-3p
- hsa-miR-93-5p
- hsa-miR-95-5p
